null cell
Homo sapiens, TISSUES (Jensen lab), knowledge channel; confidence from 1 to 5

A null cell is a large granular lymphocyte without surface markers or membrane-associated proteins from B lymphocytes or T lymphocytes. Members of null cells are natural killer cells, antigen dependent cytotoxic cells and the lymphokine activated killer cells.

Identifier: BTO:0004716
Parent terms: is a lymphocyte
Child terms with annotated genes: natural killer cell (15)
Aspect: BrendaTissueOBO

Genes annotated directly: confidence 4, UniProtKB-RC (15):
CCL3, CCL4, CD226, CD244, CLEC2D, FCGR2B, IL23R, KIR2DL1, KIR2DL3, KIR3DL1, MTREX, NCR2, PRF1, RCC2, RNF19B
